# synapse assembly (GO:0007416)

Organism: Homo sapiens
Source: miEAA, GO Annotations indirect mature

microRNAs (582):
hsa-let-7a-3p, hsa-let-7a-5p, hsa-let-7b-3p, hsa-let-7b-5p, hsa-let-7c-5p, hsa-let-7d-5p, hsa-let-7e-5p, hsa-let-7f-1-3p, hsa-let-7f-5p, hsa-let-7g-5p, hsa-let-7i-5p, hsa-miR-1-3p, hsa-miR-1-5p, hsa-miR-103a-3p, hsa-miR-105-5p, hsa-miR-106a-3p, hsa-miR-106a-5p, hsa-miR-106b-3p, hsa-miR-106b-5p, hsa-miR-107, hsa-miR-10a-5p, hsa-miR-10b-5p, hsa-miR-1179, hsa-miR-1184, hsa-miR-1207-5p,
hsa-miR-122-5p, hsa-miR-1225-3p, hsa-miR-1227-3p, hsa-miR-1233-3p, hsa-miR-1233-5p, hsa-miR-1237-5p, hsa-miR-1238-3p, hsa-miR-124-3p, hsa-miR-124-5p, hsa-miR-1244, hsa-miR-1249-5p, hsa-miR-1250-3p, hsa-miR-1251-3p, hsa-miR-1251-5p, hsa-miR-1252-5p, hsa-miR-1253, hsa-miR-1255a, hsa-miR-1255b-5p, hsa-miR-125a-3p, hsa-miR-125b-5p, hsa-miR-127-5p, hsa-miR-1270, hsa-miR-1273h-5p, hsa-miR-1277-5p, hsa-miR-1279,
hsa-miR-128-1-5p, hsa-miR-128-2-5p, hsa-miR-128-3p, hsa-miR-1285-3p, hsa-miR-1286, hsa-miR-1287-5p, hsa-miR-129-1-3p, hsa-miR-129-2-3p, hsa-miR-129-5p, hsa-miR-1290, hsa-miR-1295b-3p, hsa-miR-1307-3p, hsa-miR-130a-3p, hsa-miR-130a-5p, hsa-miR-130b-3p, hsa-miR-132-3p, hsa-miR-132-5p, hsa-miR-1323, hsa-miR-138-5p, hsa-miR-140-3p, hsa-miR-141-3p, hsa-miR-142-3p, hsa-miR-142-5p, hsa-miR-144-3p, hsa-miR-145-5p,
hsa-miR-1470, hsa-miR-147a, hsa-miR-148a-3p, hsa-miR-148b-3p, hsa-miR-149-3p, hsa-miR-149-5p, hsa-miR-152-3p, hsa-miR-153-3p, hsa-miR-153-5p, hsa-miR-1537-5p, hsa-miR-154-3p, hsa-miR-155-3p, hsa-miR-155-5p, hsa-miR-1587, hsa-miR-15a-5p, hsa-miR-15b-3p, hsa-miR-16-1-3p, hsa-miR-16-5p, hsa-miR-17-3p, hsa-miR-17-5p, hsa-miR-181a-5p, hsa-miR-181b-5p, hsa-miR-181c-5p, hsa-miR-182-5p, hsa-miR-1827,
hsa-miR-188-3p, hsa-miR-18a-5p, hsa-miR-190a-3p, hsa-miR-190a-5p, hsa-miR-190b-5p, hsa-miR-1910-3p, hsa-miR-1914-3p, hsa-miR-192-5p, hsa-miR-193a-3p, hsa-miR-193b-3p, hsa-miR-193b-5p, hsa-miR-194-5p, hsa-miR-196a-5p, hsa-miR-199a-5p, hsa-miR-199b-5p, hsa-miR-19a-3p, hsa-miR-19b-3p, hsa-miR-200a-3p, hsa-miR-200a-5p, hsa-miR-200c-3p, hsa-miR-200c-5p, hsa-miR-202-3p, hsa-miR-203a-3p, hsa-miR-204-5p, hsa-miR-205-5p,
hsa-miR-206, hsa-miR-208a-5p, hsa-miR-208b-5p, hsa-miR-20a-3p, hsa-miR-20a-5p, hsa-miR-20b-5p, hsa-miR-21-3p, hsa-miR-21-5p, hsa-miR-210-3p, hsa-miR-212-3p, hsa-miR-214-3p, hsa-miR-215-5p, hsa-miR-216a-3p, hsa-miR-216a-5p, hsa-miR-216b-3p, hsa-miR-216b-5p, hsa-miR-217-5p, hsa-miR-218-5p, hsa-miR-219b-3p, hsa-miR-22-3p, hsa-miR-221-3p, hsa-miR-222-3p, hsa-miR-223-5p, hsa-miR-224-5p, hsa-miR-23a-3p,
hsa-miR-23b-3p, hsa-miR-24-1-5p, hsa-miR-24-3p, hsa-miR-2467-3p, hsa-miR-25-3p, hsa-miR-2681-3p, hsa-miR-2682-5p, hsa-miR-26a-1-3p, hsa-miR-26a-2-3p, hsa-miR-26a-5p, hsa-miR-26b-5p, hsa-miR-27a-3p, hsa-miR-27b-3p, hsa-miR-27b-5p, hsa-miR-297, hsa-miR-299-3p, hsa-miR-29a-3p, hsa-miR-29a-5p, hsa-miR-29b-3p, hsa-miR-29c-3p, hsa-miR-300, hsa-miR-301a-3p, hsa-miR-301a-5p, hsa-miR-301b-3p, hsa-miR-302a-3p,
hsa-miR-302a-5p, hsa-miR-302f, hsa-miR-3065-5p, hsa-miR-30a-5p, hsa-miR-30b-3p, hsa-miR-30b-5p, hsa-miR-30c-1-3p, hsa-miR-30c-2-3p, hsa-miR-30c-5p, hsa-miR-31-3p, hsa-miR-3122, hsa-miR-3127-3p, hsa-miR-3130-3p, hsa-miR-3143, hsa-miR-3144-3p, hsa-miR-3144-5p, hsa-miR-3150b-3p, hsa-miR-3151-5p, hsa-miR-3153, hsa-miR-3154, hsa-miR-3158-3p, hsa-miR-3162-3p, hsa-miR-3173-3p, hsa-miR-3179, hsa-miR-3180,
hsa-miR-3180-3p, hsa-miR-3180-5p, hsa-miR-3184-5p, hsa-miR-3187-3p, hsa-miR-3187-5p, hsa-miR-3190-5p, hsa-miR-3191-3p, hsa-miR-3196, hsa-miR-32-3p, hsa-miR-32-5p, hsa-miR-3201, hsa-miR-3202, hsa-miR-320a-3p, hsa-miR-328-5p, hsa-miR-335-5p, hsa-miR-338-3p, hsa-miR-34a-3p, hsa-miR-34a-5p, hsa-miR-34b-5p, hsa-miR-34c-5p, hsa-miR-3611, hsa-miR-3612, hsa-miR-3613-3p, hsa-miR-3620-5p, hsa-miR-3652,
hsa-miR-3658, hsa-miR-3659, hsa-miR-3671, hsa-miR-3672, hsa-miR-3681-3p, hsa-miR-3688-5p, hsa-miR-3689a-3p, hsa-miR-3689b-3p, hsa-miR-3689c, hsa-miR-3689d, hsa-miR-369-3p, hsa-miR-3691-5p, hsa-miR-370-5p, hsa-miR-371a-5p, hsa-miR-371b-5p, hsa-miR-372-5p, hsa-miR-373-5p, hsa-miR-374a-5p, hsa-miR-374b-5p, hsa-miR-376a-5p, hsa-miR-376b-5p, hsa-miR-376c-5p, hsa-miR-377-3p, hsa-miR-377-5p, hsa-miR-378a-3p,
hsa-miR-378g, hsa-miR-381-3p, hsa-miR-382-3p, hsa-miR-382-5p, hsa-miR-3911, hsa-miR-3913-3p, hsa-miR-3913-5p, hsa-miR-3918, hsa-miR-3922-5p, hsa-miR-3924, hsa-miR-3927-3p, hsa-miR-3934-5p, hsa-miR-3941, hsa-miR-410-3p, hsa-miR-411-5p, hsa-miR-412-3p, hsa-miR-421, hsa-miR-423-5p, hsa-miR-425-5p, hsa-miR-4251, hsa-miR-4252, hsa-miR-4257, hsa-miR-4264, hsa-miR-4265, hsa-miR-4271,
hsa-miR-4272, hsa-miR-4282, hsa-miR-4284, hsa-miR-429, hsa-miR-4296, hsa-miR-4302, hsa-miR-4303, hsa-miR-4314, hsa-miR-4320, hsa-miR-4322, hsa-miR-4328, hsa-miR-4329, hsa-miR-4422, hsa-miR-4430, hsa-miR-4433a-5p, hsa-miR-4433b-5p, hsa-miR-4434, hsa-miR-4435, hsa-miR-4446-3p, hsa-miR-4447, hsa-miR-4451, hsa-miR-4453, hsa-miR-4455, hsa-miR-4458, hsa-miR-4469,
hsa-miR-4472, hsa-miR-4476, hsa-miR-4480, hsa-miR-4486, hsa-miR-4488, hsa-miR-4491, hsa-miR-4492, hsa-miR-4498, hsa-miR-449a, hsa-miR-449b-5p, hsa-miR-449c-5p, hsa-miR-4500, hsa-miR-4505, hsa-miR-450a-1-3p, hsa-miR-4510, hsa-miR-4516, hsa-miR-4529-5p, hsa-miR-4533, hsa-miR-4534, hsa-miR-4538, hsa-miR-455-3p, hsa-miR-4635, hsa-miR-4643, hsa-miR-4646-3p, hsa-miR-4652-5p,
hsa-miR-4653-3p, hsa-miR-4656, hsa-miR-4657, hsa-miR-4658, hsa-miR-4666a-3p, hsa-miR-4667-3p, hsa-miR-4668-5p, hsa-miR-4670-3p, hsa-miR-4675, hsa-miR-4681, hsa-miR-4683, hsa-miR-4685-5p, hsa-miR-4688, hsa-miR-4689, hsa-miR-4693-3p, hsa-miR-4695-5p, hsa-miR-4697-5p, hsa-miR-4701-5p, hsa-miR-4705, hsa-miR-4710, hsa-miR-4711-3p, hsa-miR-4713-5p, hsa-miR-4716-3p, hsa-miR-4722-5p, hsa-miR-4723-5p,
hsa-miR-4725-3p, hsa-miR-4728-5p, hsa-miR-4740-3p, hsa-miR-4741, hsa-miR-4743-5p, hsa-miR-4747-5p, hsa-miR-4752, hsa-miR-4753-5p, hsa-miR-4762-3p, hsa-miR-4763-3p, hsa-miR-4768-3p, hsa-miR-4784, hsa-miR-4786-5p, hsa-miR-4789-3p, hsa-miR-4791, hsa-miR-4795-5p, hsa-miR-4797-3p, hsa-miR-4802-5p, hsa-miR-486-5p, hsa-miR-487a-3p, hsa-miR-491-5p, hsa-miR-492, hsa-miR-494-3p, hsa-miR-494-5p, hsa-miR-498-5p,
hsa-miR-5001-5p, hsa-miR-5011-5p, hsa-miR-504-5p, hsa-miR-505-3p, hsa-miR-506-3p, hsa-miR-5088-5p, hsa-miR-511-3p, hsa-miR-515-5p, hsa-miR-5186, hsa-miR-5187-3p, hsa-miR-5189-5p, hsa-miR-518a-5p, hsa-miR-518c-3p, hsa-miR-5194, hsa-miR-5196-5p, hsa-miR-519a-3p, hsa-miR-519c-3p, hsa-miR-519d-3p, hsa-miR-520a-5p, hsa-miR-520d-5p, hsa-miR-520g-3p, hsa-miR-520h, hsa-miR-524-5p, hsa-miR-525-5p, hsa-miR-526b-5p,
hsa-miR-527, hsa-miR-541-5p, hsa-miR-543, hsa-miR-544a, hsa-miR-548ac, hsa-miR-548as-3p, hsa-miR-548au-3p, hsa-miR-548av-3p, hsa-miR-548aw, hsa-miR-548az-5p, hsa-miR-548bb-3p, hsa-miR-548d-3p, hsa-miR-548e-5p, hsa-miR-548h-3p, hsa-miR-548s, hsa-miR-548t-5p, hsa-miR-548z, hsa-miR-550b-2-5p, hsa-miR-552-3p, hsa-miR-5580-3p, hsa-miR-5582-3p, hsa-miR-5585-3p, hsa-miR-564, hsa-miR-567, hsa-miR-5692b,
hsa-miR-5692c, hsa-miR-5693, hsa-miR-5698, hsa-miR-5703, hsa-miR-574-5p, hsa-miR-576-3p, hsa-miR-578, hsa-miR-5787, hsa-miR-587, hsa-miR-588, hsa-miR-595, hsa-miR-603, hsa-miR-607, hsa-miR-6074, hsa-miR-6086, hsa-miR-612, hsa-miR-6127, hsa-miR-6129, hsa-miR-613, hsa-miR-6130, hsa-miR-6132, hsa-miR-6133, hsa-miR-6134, hsa-miR-615-3p, hsa-miR-615-5p,
hsa-miR-616-5p, hsa-miR-620, hsa-miR-625-5p, hsa-miR-627-3p, hsa-miR-629-3p, hsa-miR-637, hsa-miR-638, hsa-miR-644a, hsa-miR-6499-3p, hsa-miR-650, hsa-miR-6511a-5p, hsa-miR-6512-5p, hsa-miR-6513-5p, hsa-miR-6516-5p, hsa-miR-652-5p, hsa-miR-656-3p, hsa-miR-665, hsa-miR-670-3p, hsa-miR-6729-3p, hsa-miR-6731-5p, hsa-miR-6733-5p, hsa-miR-6734-5p, hsa-miR-6738-5p, hsa-miR-6739-5p, hsa-miR-6742-5p,
hsa-miR-6743-5p, hsa-miR-6744-5p, hsa-miR-6756-3p, hsa-miR-6758-5p, hsa-miR-6759-5p, hsa-miR-6760-5p, hsa-miR-6761-5p, hsa-miR-6770-5p, hsa-miR-6778-5p, hsa-miR-6779-5p, hsa-miR-6780a-3p, hsa-miR-6780a-5p, hsa-miR-6780b-5p, hsa-miR-6781-5p, hsa-miR-6783-5p, hsa-miR-6784-5p, hsa-miR-6785-5p, hsa-miR-6788-5p, hsa-miR-6790-5p, hsa-miR-6794-5p, hsa-miR-6795-5p, hsa-miR-6796-5p, hsa-miR-6797-5p, hsa-miR-6798-5p, hsa-miR-6799-5p,
hsa-miR-6807-5p, hsa-miR-6808-5p, hsa-miR-6810-5p, hsa-miR-6816-5p, hsa-miR-6818-5p, hsa-miR-6825-5p, hsa-miR-6826-5p, hsa-miR-6829-5p, hsa-miR-6831-5p, hsa-miR-6836-5p, hsa-miR-6837-5p, hsa-miR-6840-3p, hsa-miR-6842-3p, hsa-miR-6849-3p, hsa-miR-6851-5p, hsa-miR-6858-5p, hsa-miR-6860, hsa-miR-6864-3p, hsa-miR-6867-3p, hsa-miR-6867-5p, hsa-miR-6870-5p, hsa-miR-6871-5p, hsa-miR-6876-5p, hsa-miR-6877-5p, hsa-miR-6878-5p,
hsa-miR-6881-3p, hsa-miR-6883-5p, hsa-miR-6885-5p, hsa-miR-6886-3p, hsa-miR-6887-5p, hsa-miR-6890-5p, hsa-miR-6891-5p, hsa-miR-6892-3p, hsa-miR-6893-5p, hsa-miR-6895-5p, hsa-miR-7-1-3p, hsa-miR-7-2-3p, hsa-miR-7-5p, hsa-miR-708-5p, hsa-miR-7106-5p, hsa-miR-7109-5p, hsa-miR-7111-3p, hsa-miR-7111-5p, hsa-miR-7113-5p, hsa-miR-7114-5p, hsa-miR-7156-3p, hsa-miR-7159-5p, hsa-miR-718, hsa-miR-744-3p, hsa-miR-762,
hsa-miR-764, hsa-miR-765, hsa-miR-767-5p, hsa-miR-769-5p, hsa-miR-7704, hsa-miR-7705, hsa-miR-7843-3p, hsa-miR-7853-5p, hsa-miR-7855-5p, hsa-miR-7856-5p, hsa-miR-7977, hsa-miR-8055, hsa-miR-8056, hsa-miR-8082, hsa-miR-8085, hsa-miR-8485, hsa-miR-873-3p, hsa-miR-873-5p, hsa-miR-887-5p, hsa-miR-888-5p, hsa-miR-889-5p, hsa-miR-891a-3p, hsa-miR-9-3p, hsa-miR-9-5p, hsa-miR-92a-1-5p,
hsa-miR-92a-3p, hsa-miR-92b-3p, hsa-miR-93-5p, hsa-miR-940, hsa-miR-96-5p, hsa-miR-98-3p, hsa-miR-98-5p
